microRNA set: Neural Stem Cell Proliferation
Species: Homo sapiens
Database: miEAA, TAM Function precursor

microRNAs (1):
- hsa-mir-126
